# forelimb

Organism: Homo sapiens
Source: TISSUES (Jensen lab), knowledge channel; confidence from 1 to 5
Aspect: BrendaTissueOBO

A limb as an arm, wing, fin, or leg that is situated anteriorly.

Genes annotated directly (1):
- KRT9 (keratin 9): confidence 4, UniProtKB-RC

Identifier: BTO:0001729
Parent terms: is a limb
Child terms with annotated genes: leg (1)
